Gene set: abnormal ureteric bud elongation
Species: Mus musculus (genes given as human orthologs)
Database: Harmonizome dataset MPO Gene-Phenotype Associations
Description: any anomaly in the process in which a ureteric bud grows along its axis (Mammalian Phenotype Ontology, MP_0010982)
Link: http://www.informatics.jax.org/searches/Phat.cgi?id=MP:0010982
Set type: phenotype
Association: gene-phenotype associations from phenotyping studies of knockout mice
Measurement: association by various assays depending on phenotype

Genes (13):
- RET (ret proto-oncogene)
- LRP4 (LDL receptor related protein 4)
- GREM1 (gremlin 1, DAN family BMP antagonist)
- GDNF (glial cell derived neurotrophic factor)
- PBX1 (PBX homeobox 1)
- GFRA1 (GDNF family receptor alpha 1)
- SALL1 (spalt like transcription factor 1)
- BAG6 (BAG cochaperone 6)
- BCL2 (BCL2 apoptosis regulator)
- ILK (integrin linked kinase)
- BMP4 (bone morphogenetic protein 4)
- CTNNBIP1 (catenin beta interacting protein 1)
- ITGA8 (integrin subunit alpha 8)
